# 20087356-TableS5

Organism: Homo sapiens
Source: Harmonizome dataset GeneSigDB Published Gene Signatures
Set type: PubMedID
Association: gene-PubMedID associations by PubMedID of publication reporting gene signature
Measurement: association by data aggregation

Genes (50):
- TUBB6 (tubulin beta 6 class V)
- P4HA1 (prolyl 4-hydroxylase subunit alpha 1)
- ENO1 (enolase 1)
- HK2 (hexokinase 2)
- CDKN3 (cyclin dependent kinase inhibitor 3)
- PFKP (phosphofructokinase, platelet)
- TPI1 (triosephosphate isomerase 1)
- LDHA (lactate dehydrogenase A)
- MAD2L2 (mitotic arrest deficient 2 like 2)
- SHCBP1 (SHC binding and spindle associated 1)
- GPI (glucose-6-phosphate isomerase)
- VEGFA (vascular endothelial growth factor A)
- TUBA1C (tubulin alpha 1c)
- BNIP3 (BCL2 interacting protein 3)
- CA9 (carbonic anhydrase 9)
- MRGBP (MRG domain binding protein)
- MRPL13 (mitochondrial ribosomal protein L13)
- YKT6 (YKT6 vesicular SNARE protein)
- PSMA7 (proteasome 20S subunit alpha 7)
- PSRC1 (proline and serine rich coiled-coil 1)
- SLC16A1 (solute carrier family 16 member 1)
- LRRC42 (leucine rich repeat containing 42)
- MIF (macrophage migration inhibitory factor)
- MRPS17 (mitochondrial ribosomal protein S17)
- MCTS1 (MCTS1 re-initiation and release factor)
- ANKRD37 (ankyrin repeat domain 37)
- PGK1 (phosphoglycerate kinase 1)
- CHCHD2 (coiled-coil-helix-coiled-coil-helix domain containing 2)
- UTP11 (UTP11 small subunit processome component)
- AK4P3 (adenylate kinase 4 pseudogene 3)
- SLC25A32 (solute carrier family 25 member 32)
- ESRP1 (epithelial splicing regulatory protein 1)
- SEC61G (SEC61 translocon subunit gamma)
- KIF20A (kinesin family member 20A)
- MRPL15 (mitochondrial ribosomal protein L15)
- DDIT4 (DNA damage inducible transcript 4)
- HILPDA (hypoxia inducible lipid droplet associated)
- GAPDH (glyceraldehyde-3-phosphate dehydrogenase)
- ANLN (anillin, actin binding protein)
- CTSV (cathepsin V)
- NDRG1 (N-myc downstream regulated 1)
- KIF4A (kinesin family member 4A)
- CORO1C (coronin 1C)
- ADM (adrenomedullin)
- PGAM4 (phosphoglycerate mutase family member 4)
- SLC2A1 (solute carrier family 2 member 1)
- MAP7D1 (MAP7 domain containing 1)
- PNP (purine nucleoside phosphorylase)
- ACOT7 (acyl-CoA thioesterase 7)
- ALDOA (aldolase, fructose-bisphosphate A)

Study: PMID:20087356
Link: http://genesigdb.org/genesigdb/signaturedetail.jsp?signatureId=20087356-TableS5
